Organism: Macaca mulatta
Source: Gene Ontology annotations
Aspect: molecular function
Evidence codes: IBA biological aspect of ancestor; IEA electronic annotation

Genes annotated directly (2):
- GHRHR: enables, IEA; IBA
- GHSR: enables, IEA

GO term: growth hormone-releasing hormone receptor activity
Combining with growth hormone-releasing hormone to initiate a change in cell activity.
Identifier: GO:0016520
Parent terms: is a G protein-coupled receptor activity
